Organism: Bos taurus
Source: Gene Ontology annotations
Aspect: biological process
Evidence codes: IBA biological aspect of ancestor; IEA electronic annotation

Genes annotated directly (3):
- NALCN (sodium leak channel, non-selective): involved in, IEA
- NALF1 (NALCN channel auxiliary factor 1): involved in, IEA
- UNC80 (unc-80 homolog, NALCN channel complex subunit): involved in, IBA

Further genes annotated to more specific terms (1):
- GBA1 (glucosylceramidase beta 1)

GO term: regulation of neuronal action potential
Any process that modulates the frequency, rate or extent of action potential creation, propagation or termination in a neuron. This typically occurs via modulation of the activity or expression of voltage-gated ion channels.
Identifier: GO:0098908
Parent terms: is a regulation of transmission of nerve impulse; is a regulation of action potential
Regulates: regulates neuronal action potential
Child terms with annotated genes: positive regulation of neuronal action potential (1)
